# SK-MEL-28

Organism: Homo sapiens
Source: Harmonizome dataset Klijn et al., Nat. Biotechnol., 2015 Cell Line Gene Mutation Profiles
Set type: cell line
Association: gene-cell line associations by mutation of gene in cell line
Measurement: single nucleotide polymorphism by microarray

Genes (87):
GPC6, USP19, SNRK, VASP, BRAF, IHO1, ZEB2, ODR4, ARID1A, CLEC2B, MED25, ATP5MF-PTCD1, SCAF1, CHKA, EP400, MTCL2, USP54, PTEN, FAT1, QSOX2, GMPR2, CARF, GOLGB1, SMARCD3, JAK2,
GGT7, MTM1, SACS, NFXL1, DST, HLA-DRB4, ATP5MF, ANTKMT, ARFGEF1, LPCAT4, IMPDH2, SEC24D, APC, PLXNB3, ZSWIM8, PIGG, TP53, ZNHIT6, SYCP2, SLC6A6, SEPTIN10, ATP8B2, GRIPAP1, CERS1, RRP8,
HERC1, MAN1B1, REPS1, TRPM2, DNM2, SLC33A2, COL11A1, MRPL4, COL19A1, ARHGAP31, SH3PXD2A, WWP2, PLPP3, CD63, ZNF613, MAGEC1, SYNE1, APOBEC3D, CANX, ENTPD7, GCN1, HDAC1, IFT140, PLEKHG2, KCNQ5,
PHRF1, ZSCAN21, ODF2, BLM, FOXRED2, CPLANE1, IL17RA, PROS1, VPS13C, ILF3, TK2, UBN1
